# miR-223-5p

Organism: Homo sapiens
Source: LncTarD

Negatively regulated targets (1):
- GFOD3P (Gfo/Idh/MocA-like oxidoreductase domain containing 3, pseudogene): Gastric cancer, transcriptional regulation, cell invasion(+);cell migration(+); PMID 32248369
